Relations of Homo sapiens SPINK9 in curated interaction databases, through Pathway Commons

SPINK9 interacts with SGTA (IntAct/BioGRID) [PMID 32296183].